Disease: cleidocranial dysplasia
Species: Rattus norvegicus
Database: Rat Genome Database disease ontology annotations
Description: An osteochondrodysplasia that has material basis in mutations in the RUNX2 gene which results in undeveloped or absent located in clavicle along with delayed closing of fontanels in the located in skull.
Identifier: DOID:13994
Synonyms: CCD; CLCD1; cleidocranial digital dysostoses; cleidocranial digital dysostosis; cleidocranial dysostoses; cleidocranial dysostosis
Parent terms: is a autosomal dominant disease; is a osteochondrodysplasia; is a Craniofacial Abnormalities
Child terms with annotated genes: Yunis-Varon syndrome (2); Parietal Foramina with Cleidocranial Dysplasia (1)
Evidence codes: ISO sequence orthology; ISS sequence or structural similarity

Genes annotated directly (13):
- Nbas (NBAS subunit of NRZ tethering complex): ISO from ClinVar PMID:24033266
- Runx2 (RUNX family transcription factor 2): ISO from OMIM; ISO from ClinVar PMID:10521292; ISO from CTD PMID:14688224; 2 more | treatment, ISO PMID:29357927
- Setbp1 (SET binding protein 1): ISO from ClinVar PMID:25741868
- Trio (trio Rho guanine nucleotide exchange factor): ISO from ClinVar PMID:25741868
- Otoa (otoancorin): ISO from ClinVar PMID:28492532
- Scn1a (sodium voltage-gated channel alpha subunit 1): ISO from ClinVar PMID:25741868
- Tbx1 (T-box transcription factor 1): ISO PMID:25209980
- Cebpb (CCAAT/enhancer binding protein beta): ISS from MouseDO
- Pex1 (peroxisomal biogenesis factor 1): ISO from ClinVar PMID:10447258
- Magel2 (MAGE family member L2): ISO from ClinVar PMID:25473036
- Fgfr2 (fibroblast growth factor receptor 2): ISO from ClinVar PMID:10067911
- Cbfb (core-binding factor subunit beta): ISS from MouseDO
- Pcnt (pericentrin): ISO from ClinVar PMID:25741868

Genes annotated directly: ISO from ClinVar (5):
Thoc2, Zbtb20, Kansl1, Ptch1, Recql4

Further genes annotated to more specific terms (3):
Fig4, Msx2, Vac14
